InterPro Predicted Protein Domain Annotations
Organism: Homo sapiens
Source: Harmonizome
Protein domains predicted for gene products based on sequence similarity to known domain signatures

Cytochrome c oxidase, subunit II: MT-CO2
Somatostatin/Cortistatin, C-terminal: CORT, SST
Inhibitor of nuclear factor kappa-B kinase-interacting protein: IKBIP
ATPase, V1 complex, subunit S1: ATP6AP1, ATP6AP1L
Mitochondrial inner membrane protease subunit 1: IMMP1L
Nucleotide-sugar transporter-related: SLC35F6
Transcription factor IIA, beta-barrel: GTF2A1, GTF2A1L, GTF2A2
Uncharacterised domain NUC173: RRP12
GPCR, family 3, metabotropic glutamate receptor 1: GRM1
Lymphotoxin-beta: LTB
Glutamate-tRNA ligase, bacterial/mitochondrial: EARS2
RNA polymerase subunit, RPB6/omega: POLR2F
Protein of unknown function DUF2451, C-terminal: VPS50
WASH complex subunit 7, C-terminal: WASHC4
Polo kinase kinase: SLK, STK10
Zinc finger and BTB domain-containing protein 40: ZBTB40
Invasin/intimin cell-adhesion: NUP210, NUP210L
Fumarate lyase, N-terminal: ADSL, ASL, FH
Ribosomal protein S4/S9, eukaryotic/archaeal: RPS9
WD repeat protein 35: WDR35
Magnesium-dependent phosphatase-1, eukaryotic type: MDP1
CD59 antigen, conserved site: CD59, GML, LY6D, LYPD2, LYPD5, PLAUR
Origin recognition complex, subunit 3: ORC3
Procalcitonin/adrenomedullin: ADM, ADM2, CALCA, CALCB, IAPP
Protein kinase A anchoring, WSK motif: AKAP12, AKAP5
Solute carrier family 26 member 7: SLC26A7
Interleukin-36 receptor antagonist: IL36RN
Cytochrome b-c1 complex subunit 10: UQCR11
MHC class II, alpha chain, N-terminal: HLA-DOA, HLA-DPA1, HLA-DQA2, HLA-DRA, LOC100509457
G protein-coupled receptor 6: GPR6
